# Tachyphagia

Organism: Homo sapiens
Source: Human Phenotype Ontology gene annotations

Excessively rapid eating of food.

Genes with this phenotype in their diseases (1):
- MYT1L (myelin transcription factor 1 like): MYT1L-related developmental delay-intellectual disability-obesity syndrome (ORPHA:647799, occasional)

Identifier: HP:6000352
Parent terms: is a Abnormal eating behavior
